# MP_DECREASED_EPIDIDYMIS_WEIGHT

Organism: Mus musculus
Source: MSigDB 2026.2.Mm, Mammalian Phenotype Ontology

reduction in the average weight of the elongated structure connected to the posterior surface of the testis that transports, stores, and matures spermatozoa between testis and vas deferens

Members (34):
- Actl7b (actin-like 7b)
- Adgrg2 (adhesion G protein-coupled receptor G2)
- Adipor2 (adiponectin receptor 2)
- Ahr (aryl-hydrocarbon receptor)
- Ar (androgen receptor)
- Atat1 (alpha tubulin acetyltransferase 1)
- Bmyc (brain expressed myelocytomatosis oncogene)
- Ccdc157 (coiled-coil domain containing 157)
- Cip2a (cell proliferation regulating inhibitor of protein phosphatase 2A)
- Cst8 (cystatin 8 (cystatin-related epididymal spermatogenic))
- Eno4 (enolase 4)
- Fshr (follicle stimulating hormone receptor)
- Fyn (Fyn proto-oncogene, Src family tyrosine kinase)
- Ghr (growth hormone receptor)
- Gt(ROSA)26Sor (gene trap ROSA 26, Philippe Soriano)
- Hmga2 (high mobility group AT-hook 2)
- Hsd17b3 (hydroxysteroid (17-beta) dehydrogenase 3)
- Hsf2 (heat shock factor 2)
- Kctd13 (potassium channel tetramerisation domain containing 13)
- Kiss1r (KISS1 receptor)
- Kit (Kit proto-oncogene receptor tyrosine kinase)
- Lgr4 (leucine-rich repeat-containing G protein-coupled receptor 4)
- Lhcgr (luteinizing hormone/choriogonadotropin receptor)
- Mark2 (MAP/microtubule affinity regulating kinase 2)
- Mlx (MAX-like protein X)
- Nfe2l2 (nuclear factor, erythroid derived 2, like 2)
- Nr5a2 (nuclear receptor subfamily 5, group A, member 2)
- Psap (prosaposin)
- Qrich2 (glutamine rich 2)
- Rxfp1 (relaxin/insulin-like family peptide receptor 1)
- Sult1e1 (sulfotransferase family 1E, member 1)
- Tdrd12 (tudor domain containing 12)
- Upk1a (uroplakin 1A)
- Zmym3 (zinc finger, MYM-type 3)

Exact source: MP:0004929
